poor metabolism of thiopurines 1
Rattus norvegicus, Rat Genome Database disease ontology annotations

A poor metabolism of thiopurines that has material basis in homozygous or compound heterozygous mutation in the TPMT gene on chromosome 6p22.

Identifier: DOID:0061004
Synonyms: THPM1; TPMT-RELATED CONDITION
Parent terms: is a poor metabolism of thiopurines
Evidence codes: ISO sequence orthology

Genes annotated directly (1):
- Tpmt (thiopurine S-methyltransferase): ISO from OMIM; ISO from ClinVar PMID:23400745
